Organism: Drosophila melanogaster
Source: Gene Ontology annotations
Aspect: molecular function
Evidence codes: IDA direct assay; IEA electronic annotation; IMP mutant phenotype

Genes annotated directly (1):
- AOX1: enables, IDA PMID:24737760; IMP PMID:24737760; IEA

GO term: pyridoxal oxidase activity
Catalysis of the reaction:  pyridoxal + H2O + O2 = 4-pyridoxate + H+ + H2O2.
Identifier: GO:0004732
Parent terms: is a aldehyde oxidase activity
